Organism: Homo sapiens
Source: Gene Ontology annotations
Aspect: biological process
Evidence codes: IDA direct assay; IEA electronic annotation; ISS sequence or structural similarity

Genes annotated directly (3):
- NR1D1 (nuclear receptor subfamily 1 group D member 1): involved in, ISS; IEA
- STAR (steroidogenic acute regulatory protein): involved in, IDA PMID:18403318
- STARD4 (StAR related lipid transfer domain containing 4): involved in, IDA PMID:18403318

GO term: positive regulation of bile acid biosynthetic process
Any process that activates or increases the frequency, rate or extent of the chemical reactions and pathways resulting in the formation of bile acids.
Identifier: GO:0070859
Synonyms: positive regulation of bile acid anabolism; positive regulation of bile acid biosynthesis; positive regulation of bile acid formation; positive regulation of bile acid synthesis; up regulation of bile acid biosynthetic process; up-regulation of bile acid biosynthetic process
Parent terms: is a positive regulation of steroid biosynthetic process; is a positive regulation of small molecule metabolic process; is a regulation of bile acid biosynthetic process
Regulates: positively regulates bile acid biosynthetic process
